Organism: Gallus gallus
Source: Gene Ontology annotations
Aspect: biological process
Evidence codes: IBA biological aspect of ancestor; IEA electronic annotation

Genes annotated directly (3):
- SLC25A33 (solute carrier family 25 member 33): involved in, IBA; IEA
- LOC418298 (solute carrier family 25 member 33-like): involved in, IBA
- SLC25A36 (solute carrier family 25 member 36): involved in, IBA; IEA

GO term: pyrimidine nucleotide import into mitochondrion
The process in which a pyrimidine nucleotide is transported across the mitochondrial inner membrane, into the mitochondrial matrix.
Identifier: GO:1990519
Synonyms: mitochondrial pyrimidine nucleotide import
Parent terms: is a pyrimidine nucleotide transport; is a pyrimidine-containing compound transmembrane transport; is a nucleotide transmembrane transport
